HCC2218_BREAST
Homo sapiens, Harmonizome dataset CCLE Cell Line Proteomics

Breast Ductal Carcinoma In Situ cell line (Cancer Cell Line Encyclopedia)

Link: https://depmap.org/portal/cell_line/HCC2218_BREAST
Set type: cell line
Association: gene-cell line associations by differential expression of genes across cell lines
Measurement: protein expression by mass spectrometry

Genes (339):
ADPGK, GINS4, GDAP2, PIGG, RAB23, DVL2, C1D, OTUD7A, TOMM40L, SFXN5, FZR1, TRNAU1AP, PLEKHA3, MCM10, OGDH, MIB1, BRCA2, CA2, MOB4, TFCP2, TMCO6, BRD8, KPNA3, MSL2, EME1,
GLCE, SHROOM1, GDF1, ANPEP, POLR2D, CENPT, SULT1A1, KDM3A, BCL2L2, APC2, NDFIP1, INIP, USP28, ESRP1, ATP6V1C1, RBPMS, MRPL42, SIGMAR1, CINP, KDM4A, SLCO3A1, IGFBP3, PPM1F, BTD, RHOD,
TRMT10C, GBP1, COX14, PKLR, URM1, HDLBP, CDCA7L, IL13RA2, EML5, FTSJ3, SPART, GPI, ATF7IP, CFL2, DGLUCY, EIF4E, ZNF532, ITGB1, RPS19BP1, GNAQ, ALDH6A1, DFFA, MSH2, BDH2, RAC2,
NRGN, GABPB1, UGCG, NSMAF, TRIM9, RPS17, F2, IFT70A, CYSTM1, HNRNPU, NDUFA13, TNIP2, STAU1, ACO1, SCN11A, CUL5, ATXN7, CA13, REXO2, ALG10, RPS13, KIN, RNASEH2C, GINS3, CEP85,
COX20, CNOT10, EIF6, DCTN1, AFDN, RPLP1, ZC3H13, CPD, SRP72, SNAP23, KRT9, RPAP1, BCKDHB, PI3, ACAD11, GSPT1, ATRAID, CRMP1, PHIP, SDK1, TMEM267, TMEM259, PAX9, SRPK1, FUCA1,
DTD1, AGRN, RIPOR1, SCAF11, IQCN, SEMA3C, HMG20B, DHX33, PRR11, CKAP4, SLC35F6, PSMA5, TMEM106B, TSEN2, BLTP3B, NFX1, HNRNPLL, ICAM5, ASPH, TAGLN3, SYVN1, MECR, MYL6B, PEA15, MPP1,
ZNRF2, TGFBI, CPSF4, SUPT20H, PSMB2, SCEL, KAT6B, CCNT2, NACA, CEP128, MYL12A, SLC38A12, CEP350, PFKP, DPY30, TONSL, RPUSD3, NSD3, RBFOX2, GAS7, TOP3B, KIF20A, GANAB, KRIT1, NOS1AP,
HIP1, ACTN1, C14orf119, FABP7, TECPR2, MRPL38, TM9SF2, PSMD2, GALNT5, PGM3, CASP9, GMDS, REEP4, CDC42EP3, RBM12B, KRT3, PAAF1, PNO1, ZNF740, POLE3, THRAP3, DYNLRB1, SDF2, ACAT1, LIMD1,
NUP37, PTPMT1, ASF1B, STC2, MAD2L1, ANKRD13D, STX8, BZW2, PLAAT3, BCL7C, SP4, ZDBF2, CNTN1, IFI35, NEK9, AHNAK2, TRPV2, FNBP4, SNRPD3, ANXA1, NOP16, BCAP31, UBR7, DUS2, LSM6,
HIBCH, RASA3, CDC123, RNF6, SDCBP, RCC2, OGA, RMND5A, FBXO5, FRAS1, CYB561A3, GATAD2B, COG6, LENG8, GPX1, CACUL1, SWAP70, RBM27, CBX1, H2AZ2, RMC1, COMT, MRPL23, DUS3L, GLDC,
VRK3, TCEA3, SLC23A2, ARID4B, RTCB, NPC2, MMGT1, RNPEP, PRKCZ, NPNT, CDCA2, KPNA1, FDPS, TTC21B, AIFM1, ISG15, ETF1, NFE2L1, SF3B3, PRP4K, RAB11FIP2, PLS3, TBL1X, PREPL, TCL1A,
NT5DC3, STK26, PCDHGB2, URB2, ROGDI, MCM2, BMP2K, ALCAM, NOCT, DYSF, WDR45, P4HA1, TPD52, CENPC, CWC25, ING5, PI4KB, PLEKHA2, SNTB1, PPWD1, MOGS, PCID2, KLF10, DDX19B, GTF2H1,
DUSP22, HMGN3, MYO6, KIF13B, TMEM161A, NUSAP1, WTAP, GLMN, AP3S2, HMG20A, RNF216, RPUSD2, CHEK1, IPO5, COA7, ASXL2, HCCS, LONP1, PPIH, DCAKD, DERA, ST3GAL4, RC3H1, UTP20, ABCB7,
DAGLB, PET100, DDX24, CEP78, METTL16, AGPAT2, DDX3X, SAMSN1, GAB1, DTX3L, HARS1, TAOK1, SYF2, FHL1
